Gene group: Heterotrimeric g-protein beta subunits (G-SUB-B)
Species: Drosophila melanogaster
Database: FlyBase gene groups
Identifier: FBgg0000464
Parent terms: subgroup of Heterotrimeric g-protein subunits (G-SUB)

Members (3):
- Gbeta13F (G protein beta subunit 13F)
- Gbeta5 (G protein beta subunit 5)
- Gbeta76C (G protein beta subunit 76C)
